Gene list: hypopigmented skin patch
Species: Homo sapiens
Database: Enrichr library DisGeNET
Set type: genes associated with a disease
Resource: https://www.disgenet.org

Genes (72):
SNAI2 CCR6 TSC1 EDNRB FANCE COL7A1 ERCC5 EDN3 KRT5 IKBKG PARN WRAP53 UBE2T PAX3 NDUFB11 HCCS KIAA0319L IRF5 COX7B PTPN22 FANCF FAS TSC2 KRT14 MITF
ERCC3 BRCA2 FANCC FANCD2 DKC1 FERMT1 XPC TERC USB1 TNFRSF1B RAD51C DDB2 TINF2 BRIP1 CD28 FANCG FANCL NHP2 FANCA HLA-DRB1 RFWD3 RTEL1 FANCM TMC6 XRCC2
PPOX SLX4 CTC1 ERCC2 FANCB RAD51 ERCC4 PCNT TERT PALB2 FANCI KIT MAD2L2 TMC8 CAV1 CTLA4 NOP10 KITLG SMO CCN2 SOX10 XPA
